Organism: Rattus norvegicus
Source: Rat Genome Database disease ontology annotations
Evidence codes: IAGP association of genotype and phenotype; IEP expression pattern; IMP mutant phenotype; ISO sequence orthology; ISS sequence or structural similarity

Genes annotated directly (75):
- Hdac6 (histone deacetylase 6): ISO from CTD PMID:34524571
- Zw10 (zw10 kinetochore protein): ISO from CTD PMID:14767549
- Serpinf1 (serpin family F member 1): treatment, ISO PMID:17458711; ISO PMID:17479108
- Msh2 (mutS homolog 2): disease progression, ISO PMID:25503122
- Gstp1 (glutathione S-transferase pi 1): ISO from CTD PMID:17152492
- Egr1 (early growth response 1): ISO PMID:21283769
- Kcnh1 (potassium voltage-gated channel subfamily H member 1): ISO from CTD PMID:22248279
- Vegfa (vascular endothelial growth factor A): ISO from CTD PMID:20158913
- E2f1 (E2F transcription factor 1): ISO PMID:29039472 | severity, ISO PMID:29039472
- Nr1i2 (nuclear receptor subfamily 1, group I, member 2): ISO from CTD PMID:17279585
- Cyp3a2 (cytochrome P450, family 3, subfamily a, polypeptide 2): ISO from CTD PMID:17279585
- Cxcr4 (C-X-C motif chemokine receptor 4): ameliorates, ISO PMID:31571016
- Lzic (leucine zipper and CTNNBIP1 domain containing): IEP PMID:19444910
- Esrra (estrogen related receptor, alpha): ISO from CTD PMID:24967384
- Gstm5 (glutathione S-transferase, mu 5): ISO PMID:20577141
- Mthfr (methylenetetrahydrofolate reductase): treatment, ISO PMID:19159907
- Pramex1 (PRAME like, X-linked 1): severity, ISO PMID:22390931
- Smarcal1 (SNF2 related chromatin remodeling annealing helicase 1): ISO from ClinVar
- Wt1 (WT1 transcription factor): ISO from CTD PMID:28107196
- Card11 (caspase recruitment domain family, member 11): ISO from ClinVar PMID:18323416
- Pten (phosphatase and tensin homolog): ISO from ClinVar PMID:25512523
- Dhfr (dihydrofolate reductase): ISO from CTD PMID:19159907
- Met (MET proto-oncogene, receptor tyrosine kinase): ISO from CTD PMID:22235915
- Ptprb (protein tyrosine phosphatase, receptor type, B): disease progression, ISO PMID:31829261
- Msh6 (mutS homolog 6): ISO from ClinVar PMID:21056691 | disease progression, ISO PMID:25503122
- Tp53 (tumor protein p53): IMP PMID:27528400; ISO from OMIM; ISO from ClinVar PMID:10411893; 3 more
- Brca2 (BRCA2, DNA repair associated): IAGP PMID:16964288
- Sox2 (SRY-box transcription factor 2): ISO from CTD PMID:34508303
- Mmp2 (matrix metallopeptidase 2): ISO from CTD PMID:25605016
- Brd4 (bromodomain containing 4): ISO from CTD PMID:24646477
- Rfc1 (replication factor C subunit 1): ISO from CTD PMID:19159907
- Ercc1 (ERCC excision repair 1, endonuclease non-catalytic subunit): severity, ISO PMID:23098477
- Apc (APC regulator of WNT signaling pathway): ISO from ClinVar PMID:14574009
- Eif2s1 (eukaryotic translation initiation factor 2 subunit alpha): ISO from CTD PMID:14767549
- Ccnb3 (cyclin B3): ISO from CTD PMID:22387997
- Mir130b (microRNA 130b): ISO from CTD PMID:22510560
- Bcor (BCL6 co-repressor): ISO from CTD PMID:22387997
- Il3 (interleukin 3): IMP PMID:11268282
- Hsd17b10 (hydroxysteroid (17-beta) dehydrogenase 10): treatment, ISO PMID:19449377
- Cplane1 (ciliogenesis and planar polarity effector complex subunit 1): ISO from ClinVar PMID:22425360
- Egfr (epidermal growth factor receptor): ISO from CTD PMID:22235915
- Sirt1 (sirtuin 1): ISO from CTD PMID:27793039
- Mir93 (microRNA 93): ISO from CTD PMID:22510560
- Lox (lysyl oxidase): ISO from CTD PMID:23886186
- Taf15 (TATA-box binding protein associated factor 15): ISO from CTD PMID:14767549
- Nras (NRAS proto-oncogene, GTPase): ISO from ClinVar PMID:17332249
- Prdx2 (peroxiredoxin 2): ISO from CTD PMID:23911960
- Rgs1 (regulator of G-protein signaling 1): ISO from CTD PMID:14767549
- Phlda2 (pleckstrin homology-like domain, family A, member 2): ISO from CTD PMID:22021909
- Zmiz1 (zinc finger, MIZ-type containing 1): ISO from CTD PMID:34508303
- Gstm3 (glutathione S-transferase mu 3): ISO PMID:20577141
- Mir328 (microRNA 328): ISO from CTD PMID:25605016
- Kras (KRAS proto-oncogene, GTPase): ISO from CTD PMID:40779492
- Cbl (Cbl proto-oncogene): ISO PMID:22623369
- Akap12 (A-kinase anchoring protein 12): IEP PMID:19825367
- Cited2 (Cbp/p300 interacting transactivator with ED-rich tail 2): IAGP PMID:19825367
- Topors (TOP1 binding arginine/serine rich protein, E3 ubiquitin ligase): ISO from CTD PMID:14767549
- Grm4 (glutamate metabotropic receptor 4): ISO from CTD PMID:23727862
- Tsc2 (TSC complex subunit 2): ISO from ClinVar PMID:25741868
- Ptbp1 (polypyrimidine tract binding protein 1): ISO from CTD PMID:34508303
- Jun (Jun proto-oncogene, AP-1 transcription factor subunit): ISO from CTD PMID:18645001
- Mst1r (macrophage stimulating 1 receptor): ISO from CTD PMID:22235915
- Mir494 (microRNA 494): ameliorates, ISO PMID:35117781 | severity, ISO PMID:35117781
- Mir106b (microRNA 106b): ISO from CTD PMID:22510560
- Cdc5l (cell division cycle 5-like): ISO PMID:18567798
- Chek2 (checkpoint kinase 2): ISO from OMIM; ISO from ClinVar PMID:10617473; ISO from CTD PMID:11746983
- Pth (parathyroid hormone): ISO PMID:22688001
- Ezh2 (enhancer of zeste 2 polycomb repressive complex 2 subunit): ISO from CTD PMID:14767549; ISO PMID:26265454
- Ddr1 (discoidin domain receptor tyrosine kinase 1): ISO PMID:29039472 | severity, ISO PMID:29039472
- Runx2 (RUNX family transcription factor 2): ISO from CTD PMID:24646477
- Rb1 (RB transcriptional corepressor 1): ISO from OMIM; ISO from ClinVar PMID:10486322; ISO from CTD PMID:27137931
- Folr1 (folate receptor alpha): ISO from CTD PMID:17473184
- Myc (MYC proto-oncogene, bHLH transcription factor): ISO from CTD PMID:24646477
- Bmi1 (BMI1 proto-oncogene, polycomb ring finger): ISO from CTD PMID:21311599
- Efemp2 (EGF-like fibulin extracellular matrix protein 2): exacerbates, ISO PMID:28339091

Further genes annotated to more specific terms (1):
Ccng1

Disease: osteosarcoma
A bone sarcoma that is located in bone that has material basis in cells of mesenchymal origin. It usually involves bones and less frequently extraosseous sites. It often involves the long bones (particularly distal femur, proximal tibia, and proximal humerus).
Identifier: DOID:3347
Synonyms: OSRC; OSTEOBLASTIC OSTEOSARCOMA; osteogenic sarcoma; osteogenic sarcomas; osteoid sarcoma; osteosarcomas
Parent terms: is a bone sarcoma; is a Bone Tissue Neoplasms
Child terms with annotated genes: localized osteosarcoma (1); bone osteosarcoma (4)
